WAY-646993
Homo sapiens, Probes & Drugs

Targets (4):
- TSHR (thyroid stimulating hormone receptor): biochemical pActivity 5.4
- KDM4E (lysine demethylase 4E): biochemical pActivity 4.4
- NPSR1 (neuropeptide S receptor 1): biochemical pActivity 5.0
- HSD17B10 (hydroxysteroid 17-beta dehydrogenase 10): biochemical pActivity 4.4
